Dendritic cell, Lung, HPV-driven malignancy
Mus musculus, CellMarker 2.0

Cell Ontology: CL:0000451
Papers: ATR inhibition potentiates the radiation induced inflammatory tumor microenvironment. Clinical cancer research : an official journal of the American Association for 2019 (PMID 30770349)
Tissue: Lung
Condition: HPV-driven malignancy

Marker genes (2):
- Itgax (integrin alpha X): experiment (PMID 30770349)
- MHC2: experiment (PMID 30770349)
